nasopharynx carcinoma
Drosophila melanogaster, Alliance of Genome Resources disease annotations

A pharynx cancer that is located in the nasopharynx, the uppermost region of the pharynx or throat, where the nasal passages and auditory tubes join the remainder of the upper respiratory tract.

Identifier: DOID:9261
Synonyms: cancer of nasopharynx; cancer of the nasopharynx; malignant nasopharyngeal tumor; malignant neoplasm of nasopharynx; nasopharyngeal cancer; nasopharyngeal cancers
Parent terms: is a respiratory system cancer; is a pharynx cancer; is a carcinoma; is a Nasopharyngeal Neoplasms
Evidence codes: IEA electronic annotation

Associated genes (51):
- btl (breathless): marker via orthology, IEA based on FGFR4 (Hsa)
- Calr (Calreticulin): marker via orthology, IEA based on CALR (Hsa)
- CG4332 (uncharacterized protein): implicated via orthology, IEA based on CLPTM1L (Hsa) | marker via orthology, IEA based on CLPTM1L (Hsa)
- CG7768 (uncharacterized protein): marker via orthology, IEA based on PPIA (Hsa)
- CycD (Cyclin D): marker via orthology, IEA based on CCND2 (Hsa)
- Cyp1 (Cyclophilin 1): marker via orthology, IEA based on PPIA (Hsa)
- Cyp303a1 (Cytochrome P450 303a1): implicated via orthology, IEA based on CYP2E1 (Hsa)
- Ddr (Discoidin domain receptor): marker via orthology, IEA based on DDR2 (Hsa)
- E(z) (Enhancer of zeste): marker via orthology, IEA based on EZH2 (Hsa)
- Egfr (Epidermal growth factor receptor): marker via orthology, IEA based on ERBB3 (Hsa)
- Ephrin (ephrin): marker via orthology, IEA based on EFNB2 (Hsa)
- Gpxl (Glutathione peroxidase-like): implicated via orthology, IEA based on GPX1 (Hsa)
- Hasp (Hig-anchoring scaffold protein): implicated via orthology, IEA based on CR2 (Hsa)
- Hml (Hemolectin): marker via orthology, IEA based on Muc5b (Rno)
- hop (hopscotch): marker via orthology, IEA based on JAK2 (Hsa)
- htl (heartless): marker via orthology, IEA based on FGFR4 (Hsa)
- kay (kayak): marker via orthology, IEA based on FOSL2 (Hsa)
- Kdm3 (Lysine demethylase 3): marker via orthology, IEA based on KDM3A (Hsa)
- Lpt (Lost PHDs of trr): marker via orthology, IEA based on KMT2C (Hsa)
- mei-41 (meiotic 41): marker via orthology, IEA based on ATR (Hsa)
- Mkk4 (MAP kinase kinase 4): implicated via orthology, IEA based on MAP2K4 (Hsa)
- nAChRalpha1 (nicotinic Acetylcholine Receptor alpha1): implicated via orthology, IEA based on CHRNA5 (Hsa)
- nAChRalpha3 (nicotinic Acetylcholine Receptor alpha3): implicated via orthology, IEA based on CHRNA5 (Hsa)
- nAChRalpha4 (nicotinic Acetylcholine Receptor alpha4): implicated via orthology, IEA based on CHRNA5 (Hsa)
- nAChRbeta1 (nicotinic Acetylcholine Receptor beta1): implicated via orthology, IEA based on CHRNA5 (Hsa)
- nAChRbeta2 (nicotinic Acetylcholine Receptor beta2): implicated via orthology, IEA based on CHRNA5 (Hsa)
- Nmdar2 (NMDA receptor 2): marker via orthology, IEA based on GRIN2A (Hsa)
- Nos (Nitric oxide synthase): implicated via orthology, IEA based on NOS2 (Hsa), NOS3 (Hsa)
- osa (osa): marker via orthology, IEA based on ARID1A (Hsa)
- p38a (p38a MAP kinase): implicated via orthology, IEA based on MAPK14 (Hsa)
- p38b (p38b MAP kinase): implicated via orthology, IEA based on MAPK14 (Hsa)
- p53 (p53): implicated via orthology, IEA based on TP53 (Hsa)
- phtm (phantom): implicated via orthology, IEA based on CYP2E1 (Hsa)
- Psi (P-element somatic inhibitor): marker via orthology, IEA based on FUBP1 (Hsa)
- Pvr (PDGF- and VEGF-receptor related): marker via orthology, IEA based on FLT1 (Hsa), KDR (Hsa) | implicated via orthology, IEA based on CSF1R (Hsa)
- Rac1 (Rac1): marker via orthology, IEA based on RAC1 (Hsa)
- Rac2 (Rac2): marker via orthology, IEA based on RAC1 (Hsa)
- raskol (raskol): marker via orthology, IEA based on DAB2IP (Hsa)
- smal (smoke alarm): marker via orthology, IEA based on DDR2 (Hsa)
- SmD1 (Small ribonucleoprotein particle protein SmD1): marker via orthology, IEA based on SNRPD1 (Hsa)
- SmE (Small ribonucleoprotein particle protein SmE): marker via orthology, IEA based on SNRPE (Hsa)
- SmF (Small ribonucleoprotein particle protein SmF): marker via orthology, IEA based on SNRPF (Hsa)
- SNRPG (Small nuclear ribonucleoprotein G): marker via orthology, IEA based on SNRPG (Hsa)
- spen (split ends): marker via orthology, IEA based on SPEN (Hsa)
- Src42A (Src oncogene at 42A): marker via orthology, IEA based on SRC (Hsa)
- tefu (telomere fusion): marker via orthology, IEA based on ATM (Hsa)
- Tet (Ten-Eleven Translocation (TET) family protein): implicated via orthology, IEA based on TET2 (Hsa)
- TrpA1 (Transient receptor potential cation channel A1): marker via orthology, IEA based on TRPA1 (Hsa)
- WDR79 (WD repeat domain 79): marker via orthology, IEA based on WRAP53 (Hsa)
- Xpc (Xeroderma pigmentosum, complementation group C): implicated via orthology, IEA based on XPC (Hsa)
- XRCC1 (XRCC1): implicated via orthology, IEA based on XRCC1 (Hsa)
